# T follicular helper cell differentiation

Organism: Sus scrofa
Source: Gene Ontology annotations
Aspect: biological process
Evidence codes: IEA electronic annotation; ISS sequence or structural similarity

The process in which a relatively unspecialized T cell acquires specialized features of a mature T follicular helper cell.

Genes annotated directly (1):
- IL21 (interleukin 21): involved in, IEA; ISS

Genes annotated directly: involved in, IEA (5):
- ASCL2 (achaete-scute family bHLH transcription factor 2)
- ICOS (inducible T cell costimulator)
- GPR183 (G protein-coupled receptor 183)
- PIK3R1 (phosphoinositide-3-kinase regulatory subunit 1)
- TBK1 (TANK binding kinase 1)

Identifier: GO:0061470
Synonyms: T-helper follicular cell differentiation
Parent terms: is a T-helper cell differentiation; is a exhausted T cell differentiation
